microRNA set: NPAS2
Species: Homo sapiens
Database: miEAA, NPInter mature

microRNAs (23):
- hsa-miR-1226-3p
- hsa-miR-1275
- hsa-miR-130b-3p
- hsa-miR-145-3p
- hsa-miR-1825
- hsa-miR-197-3p
- hsa-miR-199a-3p
- hsa-miR-199b-3p
- hsa-miR-218-1-3p
- hsa-miR-224-5p
- hsa-miR-2909
- hsa-miR-30a-3p
- hsa-miR-30b-3p
- hsa-miR-30c-1-3p
- hsa-miR-30d-3p
- hsa-miR-30e-3p
- hsa-miR-3184-5p
- hsa-miR-330-3p
- hsa-miR-423-3p
- hsa-miR-4278
- hsa-miR-548c-3p
- hsa-miR-634
- hsa-miR-661
